# regulation of protein export from nucleus

Organism: Rattus norvegicus
Source: Gene Ontology annotations
Aspect: biological process
Evidence codes: IBA biological aspect of ancestor; IEA electronic annotation; ISO sequence orthology; ISS sequence or structural similarity

Any process that modulates the frequency, rate or extent of the directed movement of proteins from the nucleus to the cytoplasm.

Genes annotated directly (4):
- Sirt7 (sirtuin 7): involved in, ISS; IEA; ISO
- Sirt6 (sirtuin 6): involved in, IEA
- Ptpn14 (protein tyrosine phosphatase, non-receptor type 14): involved in, IEA; ISO
- Uhmk1 (U2AF homology motif kinase 1): involved in, IBA; ISO

Genes annotated directly: acts upstream of or within, ISO (4):
Ifi27, Xpo1, Chchd4, Ptpn11

Genes annotated directly: involved in, ISO (4):
Gsk3b, Frat1, Cdkn2a, Il4

Shown not to apply (1):
Tpr

Further genes annotated to more specific terms (29):
- Anp32b (acidic nuclear phosphoprotein 32 family member B)
- Bag3 (BAG cochaperone 3)
- Bard1 (BRCA1 associated RING domain 1)
- Camk1 (calcium/calmodulin-dependent protein kinase I)
- Camk4 (calcium/calmodulin-dependent protein kinase IV)
- Cdk5 (cyclin-dependent kinase 5)
- Ctdspl2 (CTD small phosphatase like 2)
- Emd (emerin)
- Fam76b (family with sequence similarity 76, member B)
- Gas6 (growth arrest specific 6)
- Hdac3 (histone deacetylase 3)
- Mdm2 (MDM2 proto-oncogene)
- Mllt6 (MLLT6, PHD finger containing)
- Park7 (Parkinsonism associated deglycase)
- Ppm1a (protein phosphatase, Mg2+/Mn2+ dependent, 1A)
- Prkaca (protein kinase cAMP-activated catalytic subunit alpha)
- Prkd1 (protein kinase D1)
- Prpf4b (pre-mRNA processing factor 4B)
- Ran (RAN, member RAS oncogene family)
- Rangap1 (RAN GTPase activating protein 1)
- Rapgef3 (Rap guanine nucleotide exchange factor 3)
- Rbm22 (RNA binding motif protein 22)
- Sfn (stratifin)
- Sp100 (SP100 nuclear body protein)
- Tpr (translocated promoter region, nuclear basket protein)
- Txn1 (thioredoxin 1)
- Wipf1 (WAS/WASL interacting protein family, member 1)
- Xpo4 (exportin 4)
- Ywhae (tyrosine 3-monooxygenase/tryptophan 5-monooxygenase activation protein, epsilon)

Identifier: GO:0046825
Synonyms: regulation of protein export from cell nucleus; regulation of protein export out of nucleus; regulation of protein transport from nucleus to cytoplasm; regulation of protein-nucleus export
Parent terms: is a regulation of intracellular protein transport; is a regulation of nucleocytoplasmic transport
Regulates: regulates protein export from nucleus
Child terms with annotated genes: negative regulation of protein export from nucleus (8); positive regulation of protein export from nucleus (23)
